# regulation of post-transcriptional gene silencing

Organism: Arabidopsis thaliana
Source: Gene Ontology annotations
Aspect: biological process
Evidence codes: IBA biological aspect of ancestor; IEA electronic annotation; IMP mutant phenotype

Any process that modulates the frequency, rate or extent of the inactivation of gene expression by a posttranscriptional mechanism.

Genes annotated directly (5):
- AT1G05970 (RNA-binding (RRM/RBD/RNP motifs) family protein): acts upstream of or within, IMP PMID:30407670 | involved in, IMP PMID:28808009; IBA
- EDM2 (ENHANCED DOWNY MILDEW 2): acts upstream of or within, IMP PMID:30407670
- JMJ14 (JUMONJI 14): acts upstream of or within, IMP PMID:33986281
- RST1 (ARM repeat superfamily protein): involved in, IEA
- TSL (Protein kinase superfamily protein): acts upstream of or within, IMP PMID:24920830

Further genes annotated to more specific terms (10):
AT1G21580, HEN2, RDR1, CPL3, XRN2, emb1138, AT2G45620, EMB2770, RRP4, XRN3

Identifier: GO:0060147
Synonyms: regulation of posttranscriptional gene silencing
Parent terms: is a regulation of gene expression
Regulates: regulates post-transcriptional gene silencing
Child terms with annotated genes: positive regulation of post-transcriptional gene silencing (3); negative regulation of post-transcriptional gene silencing (8); regulation of post-transcriptional gene silencing by regulatory ncRNA (5)
